GO Biological Process AutoRIF
Organism: Caenorhabditis elegans
Source: WormEnrichr
Each entry lists genes linked to the term through PubMed papers that mention both.

par-5, kin-3, let-756, pal-1, ftt-2, kin-10, rps-16 (ribosomal small subunit biogenesis (GO:0042274))
npr-1, gcy-22, egl-4, dlk-1, osm-9, flp-1, mec-4, gcy-5 (sensory perception (GO:0007600))
gpa-3, osm-9, qui-1, ocr-2, odr-3, F46C5.9 (sensory perception of bitter taste (GO:0050913))
unc-8, unc-105, mec-10, mec-4, glr-1, del-1 (sensory perception of mechanical stimulus (GO:0050954))
gap-1, gap-3, gap-2, pxn-2, let-60, pxn-1 (short-term memory (GO:0007614))
unc-22, pat-10, unc-87, unc-54, unc-27 (skeletal myofibril assembly (GO:0014866))
nhx-2, mec-4, pept-1, oct-2, oat-1 (sodium ion transmembrane transport (GO:0035725))
snrp-27, sfa-1, smu-2, smu-1, gld-1, unc-73 (spliceosomal complex assembly (GO:0000245))
eat-3, eat-5, fzo-1, pdr-1, lev-10 (stress response to cadmium ion (GO:1990170))
unc-22, myo-3, unc-54, unc-15, igdb-2 (striated muscle myosin thick filament assembly (GO:0071688))
elpc-3, elpc-1, mttu-1, mtcu-2, mtcu-1 (tRNA wobble uridine modification (GO:0002098))
lig-4, sun-1, gei-17, hpl-2, lin-13, smo-1, ubh-4 (telomere organization (GO:0032200))
set-1, elt-7, pha-4, sem-4, lin-12, egl-5, jmjd-3.1 (transdifferentiation (GO:0060290))
sur-7, smf-2, smf-1, spi-1, ttm-1, spe-8, cdf-1, cdf-2 (transition metal ion transport (GO:0000041))
egl-3, flp-12, unc-31, flp-10, flp-20, flp-8, egl-21, ida-1 (turning behavior involved in mating (GO:0034607))
nhr-31, hif-1, vha-20, vha-8, spe-5, vha-6, vha-12, gld-1 (vacuolar acidification (GO:0007035))
egl-1, daf-2, npp-14, ced-3, ced-4, csp-3, ced-9 (zymogen activation (GO:0031638))
